CAAX-box protein processing
Sus scrofa, Gene Ontology annotations

The second process in a series of specific posttranslational modifications to the CAAX box region of CAAX box proteins, in which the last three amino acids of the protein (AAX) are removed by proteolysis.

Identifier: GO:0071586
Parent terms: is a protein processing; part of CAAX-box protein maturation
Aspect: biological process
Evidence codes: IBA biological aspect of ancestor; IEA electronic annotation

Genes annotated directly (2):
- RCE1 (Ras converting CAAX endopeptidase 1): involved in, IEA; IBA
- ZMPSTE24 (zinc metallopeptidase STE24): involved in, IEA; IBA
